Compound: EPINASTINE
Species: Homo sapiens
Database: Probes & Drugs

Targets (19):
- ADRA1A (adrenoceptor alpha 1A): binding agent; cellular pActivity 5.6
- ADRA2A (adrenoceptor alpha 2A): binding agent; biochemical pActivity 6.6
- DRD1 (dopamine receptor D1): biochemical pActivity 6.9
- GABRA1 (gamma-aminobutyric acid type A receptor subunit alpha1): biochemical pActivity 4.55
- GABRA2 (gamma-aminobutyric acid type A receptor subunit alpha2): biochemical pActivity 4.55
- GABRB2 (gamma-aminobutyric acid type A receptor subunit beta2): biochemical pActivity 4.55
- GABRG2 (gamma-aminobutyric acid type A receptor subunit gamma2): biochemical pActivity 4.55
- HRH1 (histamine receptor H1): antagonist; biochemical pActivity 7.6; drug target
- HRH2 (histamine receptor H2): antagonist
- HTR1A (5-hydroxytryptamine receptor 1A): biochemical pActivity 5.89
- HTR2A (5-hydroxytryptamine receptor 2A): antagonist
- HTR7 (5-hydroxytryptamine receptor 7): agonist
- KCNH2 (potassium voltage-gated channel subfamily H member 2): biochemical pActivity 4.04; cellular pActivity 4.0
- OPRM1 (opioid receptor mu 1): biochemical pActivity 4.76
- SLC22A2 (solute carrier family 22 member 2): cellular pActivity 5.37
- SLC47A1 (solute carrier family 47 member 1): cellular pActivity 5.96
- SLC47A2 (solute carrier family 47 member 2): cellular pActivity 4.53
- SLC6A2 (solute carrier family 6 member 2): biochemical pActivity 5.34
- SLC6A4 (solute carrier family 6 member 4): biochemical pActivity 4.99
